Organism: Homo sapiens
Source: Harmonizome dataset PFOCR Pathway Figure Associations 2023
Set type: pathway

Genes (10):
- IRF5 (interferon regulatory factor 5)
- SOCS3 (suppressor of cytokine signaling 3)
- TYK2 (tyrosine kinase 2)
- STAT2 (signal transducer and activator of transcription 2)
- IRF9 (interferon regulatory factor 9)
- IRF7 (interferon regulatory factor 7)
- IRF3 (interferon regulatory factor 3)
- SOCS2 (suppressor of cytokine signaling 2)
- JAK1 (Janus kinase 1)
- STAT1 (signal transducer and activator of transcription 1)

Set: PMC2967585__F9
Mechanisms involved in alcohol-mediated suppression of type I IFN pathway in human hepatocytes (Pathway Figure Optical Character Recognition, )
Study: PMC2967585
Link: https://pfocr.wikipathways.org/figures/PMC2967585__F9.html
